Organism: Homo sapiens
Source: Harmonizome dataset HPO Gene-Disease Associations
Set type: phenotype
Association: gene-phenotype associations by mapping disease genes to disease phenotypes
Measurement: association by data aggregation

Genes (13):
ALS2, TFG, ATP1A2, KCNT1, DPYD, BCAP31, PRF1, AIFM1, PRPS1, ARSA, ARX, RANBP2, ATP1A3

Set: tetraplegia
Link: http://compbio.charite.de/hpoweb/showterm?id=HP:0002445
